# Histamine H1 Receptor Activation

Organism: Rattus norvegicus
Source: SMPDB, Enrichment Map gene sets
Note: members projected from human orthologs

Genes (7):
- Gnaq (G protein subunit alpha q)
- Gnb1 (G protein subunit beta 1)
- Hrh1 (histamine receptor H 1)
- Itpr1 (inositol 1,4,5-trisphosphate receptor, type 1)
- Nfkb1 (nuclear factor kappa B subunit 1)
- Plcb1 (phospholipase C beta 1)
- Prkcb (protein kinase C, beta)

Identifier: SMP0063452
